# MP:0009791 increased susceptibility to viral infection induced morbidity/mortality

Organism: Mus musculus
Source: Enrichr library MGI Mammalian Phenotype 2017
Set type: genes associated with a phenotype

Genes (25):
Ifng, Ifit1, Flt3, Sfn, Il15, Il34, Stat2, Tlr4, Ccr2, Ifnar1, Ifitm3, Ifngr1, Cxcr4, Cgas, Mx1, Slfn2, Sarm1, Irf7, Ifit2, Mmp9, Ticam1, Tlr3, Foxn1, Kcnj8, Dhx58
